ZIK1 (zinc finger protein interacting with K protein 1)
Homo sapiens, ChEA3 tissue library, ovary

Content: genes co-expressed with the factor in samples of this tissue

Co-expressed genes (300):
LLNLR-285B5.1, ZNF880, ZNF528, ZNF626, ZNF649, ZNF253, VN1R85P, ZNF229, ZNF610, ZNF578, ZNF93, ZNF582, ZNF808, AC003973.1, LZTFL1, ZNF772, TIGD7, IFT80, ZNF208, ZNF606, ZYG11B, TAS2R13, ZNF542P, ZNF550, ZNF729,
RELCH, ZNF322, ZNF730, ZNF681, ZFP28, SFMBT1, ZNF470, RP11-478C6.6, ZNF502, AC005307.3, ZNF84, AC074141.3, CTD-3018O17.5, ZNF268, MDGA2, IQUB, ZNF701, MAGEB10, UGT1A11P, SLC30A6, ADGRL3, BRCC3P1, CLEC1B, OR56A7P, RP11-314N2.2,
RP11-255H23.5, RGSL1, RP11-608O8.2, SPACA5, ZNF543, ARHGAP23P1, ZNF879, CTC-490E21.13, OPRPN, MAGEE2, CCKAR, THUMPD1, ZNF560, TCEAL5, KCNH7, OR7E59P, THAP12P4, NECAP1P2, SIGLECL1, NHLH1, IGHV3-75, ZNF766, GALP, INCA1, RP11-485B17.10,
H3P38, CENPL, HMGB1P17, TTLL2, EI24P3, OR4A43P, XRCC6P2, RP11-624D20.1, ZNF98, FAAP24, PEBP4, GEN1, RPSAP68, MLECP1, RP6-127F18.2, SMIM2, RP11-391J13.1, RP11-487I5.4, SSR1P2, RP11-758H6.1, ACTG1P23, OR7E26P, RP11-777B9.1, CTD-2593A12.3, ADAM20P3,
OR7E35P, RP11-560B16.5, RP11-323K10.1, RP11-775J23.2, RP11-497J7.4, RP11-504E21.1, OR4A7P, SAMD9, AL590763.5, SAP18P3, RP11-400G3.3, CTD-2299E8.1, DHRS7C, RP11-210K20.6, MAPRE1P1, HNRNPKP1, WDR93, AP001425.14, TCERG1L, RP11-187E13.3, ASS1P5, RP11-420O16.2, RP11-465I4.3, CHRM1, CFAP65,
MBL3P, OR4D5, ZNF100, ZNF28, MTATP6P4, ZNF304, RP11-440D17.2, CNPY1, MTHFD2P7, RP11-629F19.1, RP11-25J3.2, RP11-383G6.4, RP11-216N21.1, BRD9P1, ZNF501, DYNC1I2, NIPSNAP3B, DDX11L8, FABP7, PRAMEF1, AC241377.1, AC005040.3, IGKV1D-42, ZNF43, ZSCAN18,
OR3A3, RP11-430G17.1, CDH9, VN1R21P, MIPEPP1, PLA2G1B, VN1R87P, NBPF22P, HMGB3P11, PKD1L3, CAND1, H1-3, HNRNPLP1, ROPN1B, MTCH1, RP11-224O19.4, ZNF140, RP11-1167A19.6, CTD-2554C21.2, CTD-2315A10.2, HTR5BP, API5P1, HNRNPA1P28, RP11-420K14.2, DCAF10,
ST6GALNAC3, RP11-794C22.2, RP11-737O24.3, SOS1, TEX26, RP11-1003J3.1, NSUN3, RP11-345E19.2, ZNF525, H2BC4, DDO, IGHV1OR16-2, ZNF816, SLC44A3, CHRM5, MTCO3P16, RP11-546B8.3, RP11-705C15.2, SUCLA2P2, ZNF718, SPIN1, AC004980.10, OR7A3P, CTD-2666L21.1, SEPTIN12,
ZNF468, HMGB3P22, RPS20P4, RP11-318K12.1, RP11-2I17.1, LRRC14B, ZKSCAN8, DPRX, ZNF726, GOLGA6L22, ZSCAN26, RCBTB2P1, RP11-346I3.2, CTD-2245F17.3, ZNF148, EXD2, ZNF14, SLC25A36P1, SLC35A5, ZFP3, POTED, NCKAP1, ZNF417, SPAST, KLF12,
ZNF680P1, CCDC77, THNSL1, MISFA, AC018892.3, FOXN1, CEP135, ZNF260, SNX29P2, FAM149B1P1, ZNF708, TCF12, RP11-123C21.2, RP1-13D10.2, ZNF667, XPO1, PPP1R17, ZNF180, AC009237.11, MUC22, RP3-486D24.1, AKIP1, AC007237.2, RPS4XP14, BNIP3P26,
RP11-350G24.2, DBIL5P2, RPSAP41, RP11-277J24.1, RP4-701O16.5, CWF19L1, RP3-391O22.3, NR1D2, ZNF548, ASB4, RP11-257K9.8, ZNF429, FNBP1P1, ALG10B, UGT3A1, RNF146, AKTIP, TRAV10, CLOCK, ZNF571, UPF2, H2BC13, UPP2, SORT1, RESF1,
NPAT, ZNF426, SLC35F5, ZNF773, CBX5, CTDSPL2, SIGLEC9, GRIP1, ZNF184, ZNF350, FAM231B, ADD3, IFT38, FGD4, ZNF765, USP28, RPA4, ZNF680, ACTG1P4, PRAMEF18, ZNF551, KANSL1L, H3C3, BNIP3P10, RP3-406C18.2
